Organism: Homo sapiens
Source: miEAA, MNDR precursor

microRNAs (5):
hsa-mir-100, hsa-mir-125a, hsa-mir-127, hsa-mir-145, hsa-mir-221

microRNA set: Carotid artery thrombosis
